GO term: gamma-tubulin complex localization
Species: Drosophila melanogaster
Database: Gene Ontology annotations
Description: Any process in which a gamma-tubulin complex is transported to, or maintained in, a specific location.
Identifier: GO:0033566
Synonyms: establishment and maintenance of gamma-tubulin complex localization; gamma-tubulin complex localisation
Parent terms: is a protein-containing complex localization
Aspect: biological process
Evidence codes: IDA direct assay; IEA electronic annotation; IMP mutant phenotype

Genes annotated directly (3):
- CG46427 (uncharacterized protein): involved in, IEA
- Mzt1 (Mitotic spindle organizing protein 1): involved in, IMP PMID:29983314; IEA
- sub (subito): involved in, IDA PMID:30087124
